Organism: Canis lupus familiaris
Source: Gene Ontology annotations
Aspect: biological process
Evidence codes: IEA electronic annotation; ISS sequence or structural similarity

Genes annotated directly (1):
- LEP (leptin): involved in, IEA; ISS

Further genes annotated to more specific terms (11):
METRNL, FLCN, BMP7, NAPEPLD, FFAR4, TRPV4, SLC7A10, ZBTB7B, FNDC5, RREB1, CBX4

GO term: regulation of brown fat cell differentiation
Any process that modulates the rate, frequency, or extent of brown fat cell differentiation. Brown fat cell differentiation is the process in which a relatively unspecialized cell acquires specialized features of a brown adipocyte, an animal connective tissue cell involved in adaptive thermogenesis. Brown adipocytes contain multiple small droplets of triglycerides and a high number of mitochondria.
Identifier: GO:0090335
Parent terms: is a regulation of fat cell differentiation
Regulates: regulates brown fat cell differentiation
Child terms with annotated genes: positive regulation of brown fat cell differentiation (8); negative regulation of brown fat cell differentiation (3)
